# SRCIN1

Organism: Homo sapiens
Source: Harmonizome dataset Pathway Commons Protein-Protein Interactions
Set type: interacting protein
Association: protein-protein associations from low-throughput or high-throughput protein-protein interaction data
Measurement: association by data aggregation

SRC kinase signaling inhibitor 1.  (NCBI Entrez Gene Database, 80725)

Genes (9):
CRK, SNAP25, BCAR1, ABL1, SRC, SYP, SORBS3, CSK, ALK

Link: http://www.ncbi.nlm.nih.gov/gene/80725
